Gene set: Meadows syndrome
Species: Homo sapiens
Database: Enrichr library Rare Diseases AutoRIF Gene Lists
Set type: genes associated with a disease
Resource: https://amp.pharm.mssm.edu/geneshot/

Genes (56):
- ACR (acrosin)
- ADA (adenosine deaminase)
- ADM (adrenomedullin)
- ANG (angiogenin)
- ATL1 (atlastin GTPase 1)
- BCR (BCR activator of RhoGEF and GTPase)
- C3 (complement C3)
- CA2 (carbonic anhydrase 2)
- CCR5 (C-C motif chemokine receptor 5)
- CD163 (CD163 molecule)
- CD4 (CD4 molecule)
- CD68 (CD68 molecule)
- CPM (carboxypeptidase M)
- CRH (corticotropin releasing hormone)
- CRHBP (corticotropin releasing hormone binding protein)
- CRHR1 (corticotropin releasing hormone receptor 1)
- CXCR4 (C-X-C motif chemokine receptor 4)
- DRD2 (dopamine receptor D2)
- EHF (ETS homologous factor)
- ERCC6 (ERCC excision repair 6, chromatin remodeling factor)
- FAS (Fas cell surface death receptor)
- FH (fumarate hydratase)
- FMR1 (fragile X messenger ribonucleoprotein 1)
- FRY (FRY microtubule binding protein)
- GALE (UDP-galactose-4-epimerase)
- HAS2 (hyaluronan synthase 2)
- HMOX1 (heme oxygenase 1)
- HSD11B1 (hydroxysteroid 11-beta dehydrogenase 1)
- IARS1 (isoleucyl-tRNA synthetase 1)
- IL16 (interleukin 16)
- KL (klotho)
- MAL (mal, T cell differentiation protein (MAL blood group))
- MIA (MIA SH3 domain containing)
- MOS (MOS proto-oncogene, serine/threonine kinase)
- NAV1 (neuron navigator 1)
- OGG1 (8-oxoguanine DNA glycosylase)
- PALM (paralemmin)
- PDGFB (platelet derived growth factor subunit B)
- PGF (placental growth factor)
- PRKN (parkin RBR E3 ubiquitin protein ligase)
- RYR1 (ryanodine receptor 1)
- RYR2 (ryanodine receptor 2)
- RYR3 (ryanodine receptor 3)
- SCN1B (sodium voltage-gated channel beta subunit 1)
- SCN3A (sodium voltage-gated channel alpha subunit 3)
- SCNN1B (sodium channel epithelial 1 subunit beta)
- SERPINA6 (serpin family A member 6)
- SIRT1 (sirtuin 1)
- SLA (Src like adaptor)
- SLC4A11 (solute carrier family 4 member 11)
- SSB (small RNA binding exonuclease protection factor La)
- STX2 (syntaxin 2)
- TLR2 (toll like receptor 2)
- TLR4 (toll like receptor 4)
- TRIO (trio Rho guanine nucleotide exchange factor)
- VEGFA (vascular endothelial growth factor A)
